# PD231623

Organism: Homo sapiens
Source: Probes & Drugs

Targets (4):
- FFP: biochemical pActivity 4.1
- GAA (alpha glucosidase): biochemical pActivity 4.95
- KDM4E (lysine demethylase 4E): biochemical pActivity 4.85
- KMT2A (lysine methyltransferase 2A): biochemical pActivity 5.2
